15705876-TableS4
Homo sapiens, Harmonizome dataset GeneSigDB Published Gene Signatures

Study: PMID:15705876
Link: http://genesigdb.org/genesigdb/signaturedetail.jsp?signatureId=15705876-TableS4
Set type: PubMedID
Association: gene-PubMedID associations by PubMedID of publication reporting gene signature
Measurement: association by data aggregation

Genes (43):
- ABL2 (ABL proto-oncogene 2, non-receptor tyrosine kinase)
- AIF1 (allograft inflammatory factor 1)
- AOAH (acyloxyacyl hydrolase)
- AURKB (aurora kinase B)
- BCL7B (BAF chromatin remodeling complex subunit BCL7B)
- CDC123 (cell division cycle 123)
- CGRRF1 (cell growth regulator with ring finger domain 1)
- CHD3 (chromodomain helicase DNA binding protein 3)
- CSK (C-terminal Src kinase)
- DARS1 (aspartyl-tRNA synthetase 1)
- DDB2 (damage specific DNA binding protein 2)
- EEF2 (eukaryotic translation elongation factor 2)
- ERBB2 (erb-b2 receptor tyrosine kinase 2)
- ERCC2 (ERCC excision repair 2, TFIIH core complex helicase subunit)
- ERCC3 (ERCC excision repair 3, TFIIH core complex helicase subunit)
- FGFR2 (fibroblast growth factor receptor 2)
- GAPDH (glyceraldehyde-3-phosphate dehydrogenase)
- GART (phosphoribosylglycinamide formyltransferase, phosphoribosylglycinamide synthetase, phosphoribosylaminoimidazole synthetase)
- IGF1 (insulin like growth factor 1)
- IGFBP2 (insulin like growth factor binding protein 2)
- IRF5 (interferon regulatory factor 5)
- KIT (KIT proto-oncogene, receptor tyrosine kinase)
- KPNA3 (karyopherin subunit alpha 3)
- MAD2L1 (mitotic arrest deficient 2 like 1)
- MADD (MAP kinase activating death domain)
- MET (MET proto-oncogene, receptor tyrosine kinase)
- MFNG (MFNG O-fucosylpeptide 3-beta-N-acetylglucosaminyltransferase)
- MSH6 (mutS homolog 6)
- NME4 (NME/NM23 nucleoside diphosphate kinase 4)
- PRAME (PRAME nuclear receptor transcriptional regulator)
- PRIM1 (DNA primase subunit 1)
- PTCH1 (patched 1)
- RB1 (RB transcriptional corepressor 1)
- RFC4 (replication factor C subunit 4)
- RPL10 (ribosomal protein L10)
- SFSWAP (splicing factor SWAP)
- SIAH2 (siah E3 ubiquitin protein ligase 2)
- SORL1 (sortilin related receptor 1)
- STK24 (serine/threonine kinase 24)
- TFAP4 (transcription factor AP-4)
- TOP1 (DNA topoisomerase I)
- TRAIP (TRAF interacting protein)
- YES1 (YES proto-oncogene 1, Src family tyrosine kinase)
